Organism: Homo sapiens
Source: miEAA, NPInter mature

microRNAs (1):
- hsa-miR-106a-3p

microRNA set: RP11-2C24.4
